SNARE complex
Bos taurus, Gene Ontology annotations

A protein complex involved in membrane fusion; a stable ternary complex consisting of a four-helix bundle, usually formed from one R-SNARE and three Q-SNAREs with an ionic layer sandwiched between hydrophobic layers. One well-characterized example is the neuronal SNARE complex formed of synaptobrevin 2, syntaxin 1a, and SNAP-25.

Identifier: GO:0031201
Parent terms: is a membrane protein complex; part of cytoplasm
Child terms with annotated genes: synaptobrevin 2-SNAP-25-syntaxin-1a-complexin I complex (1); synaptobrevin 2-SNAP-25-syntaxin-1a complex (2)
Aspect: cellular component
Evidence codes: IBA biological aspect of ancestor; IDA direct assay; IEA electronic annotation; ISS sequence or structural similarity

Genes annotated directly (12):
- VAMP8 (vesicle associated membrane protein 8): part of, ISS; IBA; IEA
- SNAP25 (synaptosome associated protein 25): part of, ISS
- VTI1B (vesicle transport through interaction with t-SNAREs 1B): part of, IEA; IBA
- VAMP3 (vesicle associated membrane protein 3): part of, IEA; IBA
- VAMP2 (vesicle associated membrane protein 2): part of, IDA PMID:21926345; ISS; IBA
- BLOC1S6 (biogenesis of lysosomal organelles complex 1 subunit 6): colocalizes with, IDA PMID:19546860
- STX4 (syntaxin 4): part of, ISS; IBA
- VAMP4 (vesicle associated membrane protein 4): part of, IBA; IEA
- STX17 (syntaxin 17): part of, ISS; IBA; IEA
- VAMP7 (vesicle associated membrane protein 7): part of, IBA; ISS PMID:15133481
- SNAP29 (synaptosome associated protein 29): part of, ISS; IBA; IEA
- STX1A (syntaxin 1A): part of, ISS; IBA

Genes annotated directly: part of, IBA (17):
- BET1L (Bet1 golgi vesicular membrane trafficking protein like)
- CPLX1 (complexin 1)
- CPLX2 (complexin 2)
- CPLX3 (complexin 3)
- CPLX4 (complexin 4)
- GOSR1 (golgi SNAP receptor complex member 1)
- GOSR2 (golgi SNAP receptor complex member 2)
- SNAP47 (synaptosome associated protein 47)
- SNX4 (sorting nexin 4)
- STX19 (syntaxin 19)
- STX1B (syntaxin 1B)
- STX5 (syntaxin 5)
- STX7 (syntaxin 7)
- STX8 (syntaxin 8)
- USE1 (unconventional SNARE in the ER 1)
- VAMP1 (vesicle associated membrane protein 1)
- YKT6 (YKT6 v-SNARE homolog)

Genes annotated directly: part of, IEA (5):
SNAP23, STX11, STX16, STX3, SYN2

Further genes annotated to more specific terms (2):
NAPA, NAPB
